microRNA set: Muscle Fibers Skeletal
Species: Homo sapiens
Database: miEAA, miRWalk Organs mature

microRNAs (4):
hsa-miR-221-3p, hsa-miR-133b, hsa-miR-26a-5p, hsa-miR-222-3p
